Gene set: TG(24:1(15Z)/20:4(5Z,8Z,11Z,14Z)/o-18:0)
Species: Homo sapiens
Database: Harmonizome dataset HMDB Metabolites of Enzymes
Link: http://www.hmdb.ca/metabolites/HMDB52236
Set type: metabolite
Association: protein-metabolite associations by manual literature curation
Measurement: association by literature curation

Genes (34):
- APOA1 (apolipoprotein A1)
- APOA4 (apolipoprotein A4)
- APOA5 (apolipoprotein A5)
- APOB (apolipoprotein B)
- APOC3 (apolipoprotein C3)
- APOE (apolipoprotein E)
- CD36 (CD36 molecule (CD36 blood group))
- CEL (carboxyl ester lipase)
- CES1 (carboxylesterase 1)
- CETP (cholesteryl ester transfer protein)
- CPT1A (carnitine palmitoyltransferase 1A)
- CPT1B (carnitine palmitoyltransferase 1B)
- CPT2 (carnitine palmitoyltransferase 2)
- DGAT1 (diacylglycerol O-acyltransferase 1)
- DGAT2 (diacylglycerol O-acyltransferase 2)
- LIPA (lipase A, lysosomal acid type)
- LIPC (lipase C, hepatic type)
- LIPE (lipase E, hormone sensitive type)
- LIPF (lipase F, gastric type)
- LIPG (lipase G, endothelial type)
- LPL (lipoprotein lipase)
- MGLL (monoglyceride lipase)
- MOGAT1 (monoacylglycerol O-acyltransferase 1)
- MOGAT2 (monoacylglycerol O-acyltransferase 2)
- MOGAT3 (monoacylglycerol O-acyltransferase 3)
- MTTP (microsomal triglyceride transfer protein)
- P4HB (prolyl 4-hydroxylase subunit beta)
- PLB1 (phospholipase B1)
- PNLIP (pancreatic lipase)
- PNLIPRP1 (pancreatic lipase related protein 1)
- PNLIPRP2 (pancreatic lipase related protein 2 (gene/pseudogene))
- PNPLA3 (patatin like domain 3, 1-acylglycerol-3-phosphate O-acyltransferase)
- PNPLA4 (patatin like domain 4, phospholipase and triacylglycerol lipase)
- SLC27A1 (solute carrier family 27 member 1)
